# GCM2 (GCM transcription factor 2)

Organism: Homo sapiens
Source: ChEA3, ARCHS4 co-expression library
Content: the 300 genes whose expression follows the factor's most closely across public RNA-seq samples

Co-expressed genes (300):
PTH, ZBED10P, PAX1, SGO1P2, HMGN2P26, KCNJ16, CASR, RNF11P2, BSPRY, LRRC61, SLC17A5, KL, INPP5J, WWP1P1, RFPL4AP6, CHGA, SPOCK3, KIF25, KRTAP21-4P, NOTCH2P1, SMC4P1, RAPGEF5, OR5D13, NES, EPB41L3,
PDE8A, RBM44, KIF13B, KARS1P2, ACSL3, NANP, CFB, IPMK, OR2S1P, CDCA4P2, BUD13P1, RAVER2, COL6A6, KRT128P, KERA, MTCO3P43, OR4G3P, DYNC2I1, ATP1B1, CD109, ATG3P1, PRSS36, RIOK3P1, LGI2, MAFB,
ZFRP1, EPGN, HSPD1P2, ENPP7P2, RARRES2, LINC00328-2P, RAB28P1, OR6C3, CISD1, KCNH8, RBM22P7, OR52E3P, NECAP1P2, LINC02572, MYRF, TINF2, MED15P3, UCN, HSPD1P8, CYP51A1P3, LANCL2, VSTM2A, ICE2, SENP7, FAM170B,
PLAT, HIBCH, CCER1, POTEB3, PCDHGB4, LSM3P4, MTND4P34, SH2D6, PAICSP1, IRAK1BP1, SNX18P4, KANSL1L, PAX9, SPATA17, PJVK, DOP1A, OR5B21, IGHVII-30-1, CYCSP40, FOXL2, OR2AJ1, SDAD1P1, TPTE2P2, AFAP1L2, IGHV3-76,
KLHL11, WDR19, TP53TG3D, HSPD1P3, GPR37, OR4K4P, FAM149B1P1, ZNF418, PTHLH, RCAN2, ZFP69B, TAS2R14, GPR45, SLC7A2, SPATA31E3P, MTCO2P6, VN1R4, PTP4A1P3, ZNF454, RPL35AP12, SPANXN3, MTND4LP31, TCN1, TMEM128, CSTF3,
OR6Y1, GAS2L1P2, SYT12, DNM1P32, EPHA5, CEP290, CDR1, LRGUK, AKAP7, CHRNA4, CACNG8, OR7E33P, ZNF484, ZBTB45P2, CLUHP11, RNF217, REXO1L1P, PPP1R26P4, CECR7, LRRIQ4, YWHAQ, ATP10B, NAP1L5, OR4A14P, STPG1,
LRRC4B, KCNMA1, SLC31A2, TYW5, BLCAP, BNIP3P37, MYH16, QDPR, ITGB6, MRPS5, SHLD2P2, CCDC144A, FRS2, SLC36A1, HCAR1, ZMYND11, MAN2A1, TDRD5, CNDP1, TTC29, PAICSP3, SUGT1P1, OR2M4, PJA1, PALM3,
CFAP263, ZNF665, TMEM212, ENPP7P12, OR2A12, PTPN23, IPPKP1, SCHIP1, SH3GL3, UBE2DNL, DSCAM, DUXAP3, BMP2KL, SLC9A4, BCO2, SIM1, HSPA8P14, MCF2L2, ZNF971P, DUX4L35, PRUNE2, TRAM1L1, GCNT1, ASB3, ATAT1,
OR7E130P, SATL1, ARAP2, YPEL2, RBMXL3, VN1R108P, MTCO2P7, PCDHAC1, PCDHAC2, CD200, IQCF1, PRAMENP, SSBP2, RPL17P46, FTLP10, ACTR10, RTN1, TBC1D1, WDR7, FAR2P2, KPNA5, RANP7, MTATP6P4, ORC4, SNX21,
LENG9, SPANXN4, SAMD11P1, LRP1B, LURAP1, MLLT11, EXTL2, CABP2, MYO1D, USP11, MTCYBP27, DNAJA1P4, CLUL1, PIAS2, LINC02210, EMC2, FSIP2, NEK5, KCND2, TUBA1A, ATP5F1A, SUMO2P10, TRAPPC13P1, DNALI1, SPDYE11,
HTN1, MAGED4, EPPIN, DUX4L13, STARD8, HMGXB3, DLX5, FGF13, GUCY1B1, OR6C75, FBXO47, CNOT7, POU2F3, HSDL1, PRAMEF18, UBE2Q2P12, BTBD9, PCDHB17P, MIPOL1, YPEL4, SEPTIN14P1, PYGO1, NAP1L3, POU6F2, UCKL1,
GAREM2, SUMO2P15, GREM2, EEF1A1P40, RSL24D1P2, CDK4P1, SYCP2L, OR5BB1P, RCAN1, PCDHGA3, ADAM23, MYO5A, RFPL1, EPHA1, BEX4, FMN2, PCDH9, ZNF461, PRAMEF19, PMF1-BGLAP, MAP3K12, STEAP3, UBE2Q2P1, PIAS4, DIS3L
